# olaparib

Organism: Homo sapiens
Source: DrugCentral

Targets (11):
- PARP1 (poly(ADP-ribose) polymerase 1): inhibitor; mechanism of action; pIC50 8.301; enzyme
- PARP10 (poly(ADP-ribose) polymerase family member 10): pIC50 5.9; enzyme
- PARP12 (poly(ADP-ribose) polymerase family member 12): pIC50 5; enzyme
- PARP15 (poly(ADP-ribose) polymerase family member 15): pIC50 4.75; enzyme
- PARP16 (poly(ADP-ribose) polymerase family member 16): pIC50 5.29; unclassified
- PARP2 (poly(ADP-ribose) polymerase 2): inhibitor; mechanism of action; pIC50 9; enzyme
- PARP3 (poly(ADP-ribose) polymerase family member 3): inhibitor; mechanism of action; pIC50 7.34; enzyme
- PARP4 (poly(ADP-ribose) polymerase family member 4): pIC50 6.39; enzyme
- PARP6 (poly(ADP-ribose) polymerase family member 6): pIC50 5.75; unclassified
- TNKS (tankyrase): pIC50 5.824; enzyme
- TNKS2 (tankyrase 2): pIC50 8.28; enzyme
